Organism: Danio rerio
Source: Alliance of Genome Resources disease annotations
Evidence codes: IEA electronic annotation

Associated genes (41):
- abcc4 (ATP binding cassette subfamily C member 4 (PEL blood group)): implicated via orthology, IEA based on Cftr (Dme)
- bbs9 (Bardet-Biedl syndrome 9): implicated via orthology, IEA based on BBS9 (Hsa)
- bmp15 (bone morphogenetic protein 15): implicated via orthology, IEA based on BMP15 (Hsa)
- ctbp1 (C-terminal binding protein 1): implicated via orthology, IEA based on CtBP (Dme)
- ctbp1l (C-terminal binding protein 1-like): implicated via orthology, IEA based on CtBP (Dme)
- ctbp2a (C-terminal binding protein 2a): implicated via orthology, IEA based on CtBP (Dme)
- ctbp2l (C-terminal binding protein 2, like): implicated via orthology, IEA based on CtBP (Dme)
- diaph2 (diaphanous related formin 2): implicated via orthology, IEA based on DIAPH2 (Hsa)
- dis3 (DIS3 exosome endoribonuclease and 3'-5' exoribonuclease): implicated via orthology, IEA based on DIS3 (Hsa), DIS3 (Sce), Dis3 (Dme)
- dmrt1 (doublesex and mab-3 related transcription factor 1): implicated via orthology, IEA based on dmrt93B (Dme)
- exo1 (exonuclease 1): implicated via orthology, IEA based on EXO1 (Sce)
- exosc10 (exosome component 10): implicated via orthology, IEA based on Exosc10 (Mmu)
- fanca (FA complementation group A): implicated via orthology, IEA based on FANCA (Hsa)
- fancf (FA complementation group F): implicated via orthology, IEA based on Fancf (Mmu)
- helq (helicase, POLQ like): implicated via orthology, IEA based on Helq (Mmu)
- kmt2d (lysine methyltransferase 2D): implicated via orthology, IEA based on trr (Dme)
- meiob (meiosis specific with OB-fold): implicated via orthology, IEA based on MEIOB (Hsa)
- mgaa (MAX dimerization protein MGA a): implicated via orthology, IEA based on MGA (Hsa)
- mlh1 (mutL homolog 1, colon cancer, nonpolyposis type 2 (E. coli)): implicated via orthology, IEA based on MLH1 (Sce)
- mov10l1 (Mov10 like RNA helicase 1): implicated via orthology, IEA based on armi (Dme)
- mrps22 (mitochondrial ribosomal protein S22): implicated via orthology, IEA based on mRpS22 (Dme)
- msh2 (mutS homolog 2 (E. coli)): implicated via orthology, IEA based on MSH2 (Sce)
- msh4 (mutS homolog 4): implicated via orthology, IEA based on MSH4 (Hsa)
- msh5 (mutS homolog 5): implicated via orthology, IEA based on MSH5 (Sce)
- msh6 (mutS homolog 6 (E. coli)): implicated via orthology, IEA based on MSH6 (Sce)
- mtch2 (mitochondrial carrier homolog 2): implicated via orthology, IEA based on Mtch (Dme)
- npm1b (nucleophosmin 1b): implicated via orthology, IEA based on Nlp (Dme)
- npm2a (nucleophosmin/nucleoplasmin, 2a): implicated via orthology, IEA based on Nlp (Dme)
- npm2b (nucleophosmin/nucleoplasmin, 2b): implicated via orthology, IEA based on Nlp (Dme)
- npm3 (nucleophosmin/nucleoplasmin, 3): implicated via orthology, IEA based on Nlp (Dme)
- piwil1 (piwi-like RNA-mediated gene silencing 1): implicated via orthology, IEA based on piwi (Dme)
- polg (polymerase (DNA directed), gamma): implicated via orthology, IEA based on POLG (Hsa)
- polr3h (polymerase (RNA) III (DNA directed) polypeptide H): implicated via orthology, IEA based on Polr3h (Mmu)
- rad51 (RAD51 recombinase): implicated via orthology, IEA based on RAD51 (Sce)
- rnf111 (ring finger protein 111): implicated via orthology, IEA based on Rnf111 (Mmu)
- sycp2l (synaptonemal complex protein 2-like): implicated via orthology, IEA based on SYCP2L (Hsa)
- tp63 (tumor protein p63): implicated via orthology, IEA based on TP63 (Hsa)
- usp42 (ubiquitin specific peptidase 42): implicated via orthology, IEA based on scny (Dme)
- vcp (valosin containing protein): implicated via orthology, IEA based on TER94 (Dme)
- wdr33 (WD repeat domain 33): implicated via orthology, IEA based on Wdr33 (Dme)
- zgc:136908 (zgc:136908): implicated via orthology, IEA based on TER94 (Dme)

Further genes annotated to more specific terms (18):
foxl2b, hfm1, pof1b, xrcc2, hsf2bp, nr5a1b, nobox, gdf9, mcm8, ercc6, si:ch211-199g17.9, fancm, figla, bnc1, nr5a1a, stag3, foxl2a, fmr1

Disease: primary ovarian insufficiency
An ovarian disease where ovaries do not produce estrogen despite high levels of circulating gonadotropins in women under 40.
Identifier: DOID:5426
Synonyms: gonadotropin resistant ovary syndrome; INHERITED PRIMARY OVARIAN FAILURE; POF; premature ovarian failure; premature ovarian insufficiency; resistant ovary syndrome
Parent terms: is a Primary Ovarian Failure
Child terms with annotated genes: primary ovarian insufficiency 1 (1); primary ovarian insufficiency 2A (1); primary ovarian insufficiency 2B (1); primary ovarian insufficiency 3 (2); primary ovarian insufficiency 5 (1); primary ovarian insufficiency 6 (1); primary ovarian insufficiency 7 (2); primary ovarian insufficiency 8 (1); primary ovarian insufficiency 9 (1); primary ovarian insufficiency 10 (1); primary ovarian insufficiency 11 (1); primary ovarian insufficiency 12 (1); primary ovarian insufficiency 13 (1); primary ovarian insufficiency 14 (1); primary ovarian insufficiency 15 (1); primary ovarian insufficiency 16 (1); primary ovarian insufficiency 17 (1); primary ovarian insufficiency 19 (1)
